Organism: Mus musculus
Source: MSigDB 2026.2.Mm, GO biological process

Members (17):
Ctnnb1, Mir875, Rptor, Ift80, Lef1, Ipo7, Fam20c, Serpine1, Bmp4, Dlx3, Smad2, Dspp, Msx1, Bmp2, Cebpb, Tgfb1, Nfe2l1

Gene set: GOBP_ODONTOBLAST_DIFFERENTIATION
odontoblast differentiation
Exact source: GO:0071895
